# Nicolaides Baraitser syndrome

Organism: Homo sapiens
Source: Enrichr library Rare Diseases GeneRIF ARCHS4 Predictions
Set type: genes associated with a disease
Resource: https://www.ncbi.nlm.nih.gov/gene/about-generif

Genes (200):
ACIN1, AGO2, ANKRD17, ARHGAP33, ARID1A, ARID1B, ATF7IP, ATXN2L, AUTS2, BAHCC1, BAZ2A, BCL2, BCL7A, BCL9, BCOR, BICD1, BRD2, CABIN1, CBX2, CBX5, CCDC14, CCDC88C, CELSR3, CHD3, CHD4,
CHD6, CHD7, CHERP, CIC, CLASP1, CNOT1, CPSF7, CREBBP, CSNK1E, DDX11, DDX17, DIDO1, DOT1L, DPYSL5, EEF2, EHMT1, EHMT2, EP300, EP400, FBXL19, FUBP1, FUS, GATAD2B, GSE1, GTF2I,
HCFC1, HECTD4, HERC2, HNRNPA0, HNRNPA1, HNRNPA3, HNRNPD, HNRNPU, HNRNPUL1, HP1BP3, HTT, HUWE1, ILF3, INCENP, KAT6A, KAT6B, KDM2B, KDM3B, KHDRBS1, KHSRP, KMT2A, KMT2B, KMT2C, KMT2D, LARP1,
LMNB1, LRRC37A4P, MACF1, MACROH2A2, MARCKSL1, MCM3AP, MDC1, MED12, MED13L, MKI67, MSI2, MTA1, MTCL2, MTOR, MYCBP2, MYH10, NCOR2, NKTR, NONO, NREP, NSD1, NSD2, NSD3, NUMA1, NUP210,
OGA, OGT, PARP1, PATZ1, PCM1, PCNT, PHF12, PHIP, PKD1P1, PKD1P6, PLCG1, POGZ, POLE, POLR2A, POLR2J3, POM121, POM121C, POU2F1, PRPF8, PRR12, PRR36, PRRC2A, PRRC2B, PRRC2C, PSIP1,
PTBP2, PTPRS, PUM1, QSER1, RAI1, RAVER1, RBM25, RBM26, RBM33, RCC2, RCOR2, RERE, RFX7, RP11-124L9.2, RP11-958N24.1, SAFB, SBK1, SCAF4, SETD1A, SETD2, SETD5, SF1, SF3A2, SFPQ, SIN3A,
SIPA1L3, SLC35E2B, SMARCC1, SMARCC2, SMARCD1, SMG1, SMG1P1, SMG1P3, SNRNP200, SON, SPEN, SRCAP, SREBF2, SRRM2, STARD9, SUGP2, SYMPK, SYNE2, SYNGAP1, TAF1, TCERG1, TCF20, TCF3, TET3, TIA1,
TICRR, TMPO, TNRC6A, TOP2B, TP53BP1, TRRAP, TTC3, TUBB, UBR4, UBR5, UBTF, UBXN7, USP22, VANGL2, WASH5P, WNK1, WNK2, YEATS2, YLPM1, ZBED4, ZBTB12, ZMIZ1, ZMYM3, ZNF496, ZNF609
